Organism: Candida tropicalis MYA-3404
Source: Gene Ontology annotations
Aspect: molecular function
Evidence codes: IEA electronic annotation

Genes annotated directly (3):
- CTR1 (high-affinity Cu transporter): enables, IEA
- CTRG_03757: enables, IEA
- CTR2 (low-affinity Cu transporter): enables, IEA

Further genes annotated to more specific terms (1):
- CRP1 (Crp1p)

GO term: copper ion transmembrane transporter activity
Enables the transfer of copper (Cu) ions from one side of a membrane to the other.
Identifier: GO:0005375
Parent terms: is a transition metal ion transmembrane transporter activity
Child terms with annotated genes: P-type monovalent copper transporter activity (1)
